MESDC1
Homo sapiens, miEAA, NPInter mature

microRNAs (28):
hsa-miR-145-3p, hsa-miR-608, hsa-miR-149-3p, hsa-miR-3190-5p, hsa-miR-7-2-3p, hsa-miR-298, hsa-miR-4312, hsa-miR-568, hsa-miR-1909-3p, hsa-miR-9-3p, hsa-miR-3184-5p, hsa-miR-634, hsa-miR-483-3p, hsa-miR-185-3p, hsa-miR-623, hsa-miR-4306, hsa-miR-762, hsa-miR-1294, hsa-miR-4278, hsa-miR-2114-3p, hsa-miR-4644, hsa-miR-516a-3p, hsa-miR-3150a-3p, hsa-miR-141-3p, hsa-miR-193b-3p,
hsa-miR-423-3p, hsa-miR-1291, hsa-miR-486-3p
